Pathway: PID_ATM_PATHWAY
Species: Rattus norvegicus
Database: MSigDB C2, Enrichment Map gene sets
Note: members projected from human orthologs

Genes (28):
Abl1, Abraxas1, Atm, Bid, Brca1, Cdc25a, Cdc25c, Chek2, Ctbp1, Dclre1c, Fancd2, H2ax, Kat5, Mdm2, Mre11, Nbn, Rad17, Rad50, Rbbp8, Smc1a, Smc3, Terf2, Tp53bp1, Trim28, Ube2n,
Uimc1, Xrcc4, Ywhab
